Organism: Mus musculus
Source: Mouse Genome Informatics, Mammalian Phenotype annotations of single-gene genotypes

Genes whose perturbation gives this phenotype (3):
- Wasl (WASP like actin nucleation promoting factor): Wasl<tm1Sbs>/Wasl<tm1Sbs> PMID:11584271
- Camp (cathelicidin antimicrobial peptide): Camp<tm1.1Jimw>/Camp<tm1.1Jimw> PMID:23603910
- Cxcr4 (C-X-C motif chemokine receptor 4): Cxcr4<tm1.1Bala>/Cxcr4<+> PMID:22438253

Further genes annotated to more specific terms (114):
Actn4, Adm2, Ager, Alox5, Angptl2, Arhgap45, Arhgef7, Arpc3, B4galt1, Capg, Cav1, Ccl2, Ccr2, Ccr3, Ccr5, Ccr7, Ccrl2, Cd163, Cd36, Cd47, Cd69, Cdkn1a, Cmklr1, Cnn2, Csf1,
Csf2, Csf3r, Cx3cr1, Cxcr2, Cxcr3, Dock10, Dock11, Dock2, Fcer2a, Ffar2, Flot1, Flt1, Flt3l, Foxo6, Fpr1, Fpr2, Fscn1, Git2, Glb1, Gmfg, Gpr132, Gsn, Hpse, Ifng, Il18,
Il1r1, Il33, Il4ra, Inpp5d, Itga4, Itgb3, Lgals3, Litaf, Lsp1, Ltb4r1, Marco, Mcoln2, Mdk, Mmp28, Mmp7, Mpp1, Mpz, Myo1f, Myo9b, Nckap1l, Ndrg2, Nfkb2, Ninj1, Nlrp12, Npr1,
Pde4b, Pde4d, Pdgfra, Pik3cg, Pik3r5, Pla2g10, Plau, Plcg2, Plec, Plgrkt, Pon2, Prex1, Ptges, Ptk2b, Ptn, Rab13, Rac2, Rasgrp4, Rel, Rock1, S100a4, Selenok, Selp, Selplg, Serpinb1a,
Slc37a4, Smad3, Spp1, Stat6, Tax1bp1, Tlr4, Tmem102, Tpsb2, Traf3ip2, Trpv2, Usp6nl, Vcam1, Vdr, Wdr1

Phenotype: abnormal cell chemotaxis
any anomaly in the directed movement of a motile cell guided by a specific chemical concentration gradient; movement may be towards a higher concentration (positive chemotaxis) or towards a lower concentration (negative chemotaxis)
Identifier: MP:0011518
Parent terms: is a abnormal cell migration
Child terms with annotated genes: impaired neutrophil chemotaxis (41); impaired eosinophil chemotaxis (2); abnormal dendritic cell chemotaxis (11); abnormal macrophage chemotaxis (56); increased cell chemotaxis (3); decreased cell chemotaxis (11); abnormal lymphocyte chemotaxis (4); abnormal fibroblast chemotaxis (9)
